Organism: Homo sapiens
Source: DGIdb

Targets (6):
- GMNN (geminin DNA replication inhibitor): DTC
- JUN (Jun proto-oncogene, AP-1 transcription factor subunit): DTC
- IDH1 (isocitrate dehydrogenase (NADP(+)) 1): DTC
- KCNH2 (potassium voltage-gated channel subfamily H member 2): DTC
- DRD2 (dopamine receptor D2): inhibitor; ChEMBL
- BAZ2B (bromodomain adjacent to zinc finger domain 2B): DTC

Compound: TRIFLUPROMAZINE HYDROCHLORIDE
